Microchloropsis gaditana: curated Gene Ontology annotations
Source: UniProt-GOA
Evidence codes: IMP mutant phenotype

positive regulation of fatty acid biosynthetic process (biological process, GO:0045723)
- AUREO1 (Aureochrome 1): involved in, IMP PMID:24162136
